# poly-ADP-D-ribose binding

Organism: Rattus norvegicus
Source: Gene Ontology annotations
Aspect: molecular function
Evidence codes: IBA biological aspect of ancestor; IEA electronic annotation; ISO sequence orthology; ISS sequence or structural similarity

Binding to polymeric ADP-D-ribose, a polymer that is composed of poly-ADP-D-ribose units linked through 1,2-glycosidic bonds at the ribose ring.

Genes annotated directly (5):
- Aifm1 (apoptosis inducing factor, mitochondria associated 1): enables, ISS; ISO
- Aplf (aprataxin and PNKP like factor): enables, ISO
- Parp2 (poly (ADP-ribose) polymerase 2): enables, ISO
- Rnf146 (ring finger protein 146): enables, IEA; ISS; IBA; ISO
- Xrcc1 (X-ray repair cross complementing 1): enables, ISO

Identifier: GO:0072572
Synonyms: pADPr binding
Parent terms: is a carbohydrate derivative binding
